# Lennox-Gastaut syndrome ORPHA:2382

Organism: Homo sapiens
Source: Enrichr library Orphanet Augmented 2021
Set type: genes associated with a disease
Resource: http://www.orphadata.org/

Genes (107):
ACTL6B, ADCY2, ADCYAP1R1, ADGRB3, AMER2, AMER3, ANKS1B, AP3B2, ARHGEF9, ASTN1, ATCAY, ATP1B2, ATP2B3, B3GAT1, CA10, CACNA1A, CACNA1B, CADM2, CADPS, CDKL5, CELF3, CELF4, CELF5, CHD2, CLASP2,
CLVS2, CNTN2, CNTNAP2, CNTNAP5, CPLX2, CTNNA2, CUX2, DCX, DDX25, DGKB, DLGAP1, DNM1, DPP6, ELAVL3, ELAVL4, FAM135B, FAT3, FGF13, FRRS1L, FUT9, GABRA1, GABRB3, GAD2, GALNT17, GDAP1L1,
GPM6B, GRIA1, GRIA2, GRIA4, GRIN2B, GRM3, INTU, KCNB1, KCNJ6, KCNJ9, LRRTM3, LSAMP, MAGI2, MAPK10, MCF2L2, NAPB, NCAN, NOVA1, NRXN1, NSG2, NTRK3, OLFM3, OPCML, PAK3, PAK5,
PTPN5, RAB3C, RBFOX3, RIMS2, RUFY3, SCG3, SCN1A, SCN3B, SEZ6, SLC1A2, SLC24A2, SLC7A14, SNAP91, SRGAP3, SRRM4, ST8SIA3, STMN4, SVOP, SYNPR, SYT4, TMEM130, TMEM132B, TMEM151B, TMEM196, TNR,
TRPM3, TTYH1, UNC79, UNC80, VSTM2A, XKR4, ZDHHC22
